Disease: X-linked intellectual disability-short stature-overweight syndrome
Species: Mus musculus
Database: Rat Genome Database disease ontology annotations
Description: A syndromic X-linked intellectual disability characterized by borderline to severe intellectual disability often associated with speech delay, short stature, elevated body mass index, and a truncal obesity pattern in older males that has material basis in hemizygous mutation in the THOC2 gene on chromosome Xq25.
Identifier: DOID:0112056
Synonyms: Kumar type of X-linked syndromic intellectual developmental disorder; MRX12; MRX35; MRXSK; XLID12; X-linked intellectual developmental disorder 12
Parent terms: is a syndromic X-linked intellectual disability; is a X-linked recessive disease
Evidence codes: IAGP association of genotype and phenotype; ISO sequence orthology

Genes annotated directly (1):
- Thoc2 (THO complex 2): IAGP from MouseDO; ISO from OMIM; ISO from ClinVar PMID:25741868
